# methylmalonic aciduria and homocystinuria type cblC

Organism: Caenorhabditis elegans
Source: Alliance of Genome Resources disease annotations
Evidence codes: IEA electronic annotation

A methylmalonic acidemia that has material basis in deficiency in synthesis of both AdoCbl and MeCbl (cblC) and is characterized by decreased levels of the coenzymes adenosylcobalamin (AdoCbl) and methylcobalamin (MeCbl), which results in decreased activity of the respective enzymes methylmalonyl-CoA mutase.

Associated genes (2):
- prdx-2 (Peroxiredoxin prdx-2): implicated via orthology, IEA based on PRDX1 (Hsa)
- cblc-1 (MMACHC-like protein): implicated via orthology, IEA based on MMACHC (Hsa), Mmachc (Mmu), mmachc (Dre)

Identifier: DOID:0050715
Synonyms: cobalamin C deficiency; COBALAMIN C DISEASE; cobalamin-C methylmalonic acidemia and homocystinuria; MAHCC; methylmalonic acidemia and homocystinuria, cblC type; methylmalonic aciduria and homocystinuria, vitamin B12-responsive
Parent terms: is a vitamin B12 deficiency; is a digenic disease; is a Methylmalonic Aciduria and Homocystinuria
